Phenotype: abdominal aorta aneurysm
Species: Mus musculus
Database: Mouse Genome Informatics, Mammalian Phenotype annotations of single-gene genotypes
Description: a protruding sac formed by the dilation of the wall of the part of the descending aorta that begins at the diaphragm and continues to the point of the common iliac arteries, resulting from a weakening of the vessel wall
Identifier: MP:0010659
Parent terms: is a aortic aneurysm; is a abnormal abdominal aorta morphology

Genes whose perturbation gives this phenotype (2):
- Klf15 (Kruppel-like transcription factor 15): Klf15<tm1Jain>/Klf15<tm1Jain> PMID:20375365
- Timp3 (tissue inhibitor of metalloproteinase 3): Timp3<tm1Osya>/Timp3<tm1Osya> PMID:23144462
